Organism: Mus musculus
Source: miEAA, miRWalk GO mature

microRNAs (26):
mmu-miR-107-3p, mmu-miR-9-5p, mmu-miR-34b-5p, mmu-miR-26a-5p, mmu-miR-24-3p, mmu-miR-181a-5p, mmu-miR-132-3p, mmu-miR-425-5p, mmu-miR-541-5p, mmu-let-7b-5p, mmu-miR-190a-5p, mmu-miR-301b-3p, mmu-miR-297a-5p, mmu-miR-15a-5p, mmu-miR-340-5p, mmu-miR-124-3p, mmu-miR-19b-3p, mmu-miR-30a-5p, mmu-miR-451a, mmu-miR-136-5p, mmu-miR-17-5p, mmu-miR-30e-5p, mmu-miR-149-5p, mmu-miR-1a-3p, mmu-miR-103-3p,
mmu-mir-132

microRNA set: GO0051592 response to calcium ion
